GO term: anterograde dendritic transport of neurotransmitter receptor complex
Species: Sus scrofa
Database: Gene Ontology annotations
Description: The directed movement of a neurotransmitter receptor complex along microtubules in nerve cell dendrites towards the postsynapse.
Identifier: GO:0098971
Parent terms: is a receptor localization to synapse; is a anterograde dendritic transport
Aspect: biological process
Evidence codes: IBA biological aspect of ancestor; IEA electronic annotation

Genes annotated directly (1):
- KIF3B (kinesin family member 3B): involved in, IEA

Genes annotated directly: involved in, IBA (4):
- KIF17 (kinesin family member 17)
- KIF5B (kinesin family member 5B)
- KIF5C (kinesin family member 5C)
- KIFC2 (kinesin family member C2)
